Gene set: PMC8133874-NIHMS1693697-supplement-3.xlsx-yellow module-AAK1 AAK1
Species: Homo sapiens
Database: Enrichr library Rummagene kinases
Study: PMC8133874
Set type: gene sets mined from supplementary tables of open-access papers
Resource: https://rummagene.com/

Genes (1767):
ABAT, ABCC1, ABCD1, ABHD1, ABHD17A, ABHD4, ABL1, ABL2, ABR, ACACA, ACACB, ACIN1, ACOT1, ACOT2, ACSF2, ACSS2, ACTB, ACTR1B, ACTR2, ACVR1, ADAM15, ADAMTS15, ADAP1, ADAT1, ADNP,
AFF1, AFF4, AGL, AGO1, AGO3, AGO4, AGPAT4, AHCTF1, AHCYL1, AICDA, AIDA, AKAP11, AKAP13, AKAP9, AKIRIN2, ALDH18A1, ALDH1L2, ALDH3B1, ALDH7A1, ALMS1, ALPK3, AMER1, AMMECR1L, ANAPC5, ANKFY1,
ANKH, ANKHD1, ANKHD1-EIF4EBP3, ANKIB1, ANKLE1, ANKRD11, ANKRD12, ANKRD17, ANKRD24, ANKRD26, ANKRD50, ANKRD52, ANP32B, ANP32E, ANXA11, AOC3, AP1G1, AP2B1, AP3D1, AP4B1, APAF1, APBA1, APC, APOBR, ARAP1,
AREL1, ARFGEF1, ARFGEF2, ARFRP1, ARHGAP1, ARHGAP11A, ARHGAP17, ARHGAP20, ARHGAP21, ARHGAP26, ARHGAP31, ARHGAP35, ARHGAP5, ARHGEF11, ARHGEF5, ARID1A, ARID1B, ARID2, ARID4A, ARID4B, ARIH1, ARL10, ARL16, ARMC7, ASAP1,
ASCC2, ASH1L, ASPH, ASXL2, ATAD2B, ATF6B, ATF7, ATF7IP, ATF7IP2, ATG16L1, ATG2B, ATG9A, ATIC, ATM, ATOX1, ATP11A, ATP11B, ATP13A3, ATP6V0C, ATP7A, ATP9B, ATRN, ATRX, ATXN1, ATXN1L,
ATXN2, ATXN2L, ATXN7L1, B3GAT3, B9D2, BAD, BAZ1B, BAZ2A, BAZ2B, BBIP1, BBS4, BCL2L11, BCLAF3, BCOR, BCORL1, BDH2, BDP1, BEND3, BHLHE40, BICRAL, BIN3, BIRC6, BLOC1S3, BLOC1S4, BLTP1,
BMAL1, BMP2K, BMPR2, BNIP3, BOD1L1, BPTF, BRAF, BRAT1, BRCA2, BRCC3, BRD10, BRD3, BRD3OS, BRD4, BRI3BP, BRMS1L, BRPF1, BRWD1, BRWD3, BSN, BTBD7, BTN2A1, BTN2A2, BTN2A3P, BTRC,
BUD23, C2CD2, C2CD2L, C2CD3, C2CD5, C4A, C4B, C4B_2, CAB39L, CABLES2, CACFD1, CAGE1, CALCRL, CAMP, CAMSAP1, CAMSAP2, CAMTA2, CASP2, CASP8AP2, CAST, CASTOR2, CASTOR3P, CATSPERT, CBFA2T2, CBL,
CCAR1, CCDC167, CCDC47, CCDC6, CCDC62, CCDC66, CCDC82, CCDC87, CCDC88A, CCDC92, CCDC93, CCNK, CCNYL1, CCNYL2, CCNYL3, CCP110, CCSER2, CD163, CD37, CD59, CDC16, CDC42BPB, CDC73, CDK11A, CDK11B,
CDK12, CDK13, CDK19, CDK20, CDK5RAP2, CDK9, CDKL5, CDKN2D, CELF1, CELF2, CENPX, CEP104, CEP135, CEP170, CEP290, CEP295, CERT1, CETN2, CHAMP1, CHD1L, CHD2, CHD4, CHD6, CHD8, CHD9,
CHERP, CHMP4B, CHMP4BP1, CHRNE, CHTF8, CIAO3, CIZ1, CKAP5, CLASP1, CLCN5, CLEC16A, CLIP1, CLIP3, CLOCK, CLPTM1, CLTC, CMTR1, CNOT1, CNOT3, CNOT4, CNOT6, CNPY4, CNTLN, CNTRL, COG4,
COG7, COG8, COLEC12, COPS6, COQ4, CORIN, CORO1C, CPEB2, CPEB3, CPEB4, CPT1A, CREB3L2, CREBBP, CRTAP, CRTC3, CRYBG3, CRYZ, CSDE1, CSGALNACT2, CSNK1D, CSNK1G1, CSNK1G2, CSNK2A2, CTAGE1, CTAGE15,
CTAGE4, CTAGE6, CTAGE8, CTAGE9, CTDNEP1, CTDP1, CTIF, CTNNBL1, CTNND1, CTNS, CTPS2, CTR9, CTSZ, CTTNBP2NL, CUL3, CUX1, CWC22, CWF19L2, CXXC5, CYB5A, CYB5R3, CYBC1, CYRIA, DAAM1, DAP,
DAPK1, DCAF1, DCAF10, DCAF5, DCBLD1, DCP1A, DCUN1D2, DDI2, DDX19A, DDX42, DDX46, DDX6, DECR2, DEDD2, DENND4A, DEPDC7, DERPC, DES, DET1, DEXI, DGKH, DGLUCY, DHX33, DHX36, DHX57,
DIAPH1, DIAPH2, DICER1, DIP2B, DLG1, DLGAP4, DLST, DMXL1, DNAJB5, DNAJC16, DNAJC18, DNAJC2, DNAJC4, DNAL4, DNASE2, DNM2, DNMT3A, DOCK1, DOCK5, DOCK7, DOCK8, DOT1L, DPCD, DPP8, DPY19L3,
DRD5, DROSHA, DST, DTNBP1, DTWD1, DUSP18, DVL1, DVL1P1, DVL3, DYNC1H1, DYNC1LI2, E2F3, ECPAS, EDC3, EDEM2, EDEM3, EEA1, EEF1AKMT2, EEFSEC, EFNA3, EHBP1, EHMT1, EID2B, EIF1, EIF2AK2,
EIF2AK4, EIF3A, EIF5A2, EIF5B, ELF1, ELF2, ELF4, ELFN1, ELK4, ELMO1, ELOVL7, EMC9, EMILIN2, EMSY, EN2, ENDOG, ENG, ENPP6, EP300, EP400, EPB41L1, EPB41L2, EPB41L3, EPB41L4A, EPC2,
EPDR1, EPG5, EPHB6, EPHX3, EPS15L1, EPSTI1, ERAP1, ERC1, ERCC5, ERCC6, ERCC6L2, ERGIC1, ERMP1, ERVFRD-1, ESF1, ETV3, ETV6, EVI2B, EXOC6B, EYA3, FAF2, FAM120A, FAM120B, FAM120C, FAM135A,
FAM135B, FAM13B, FAM174A, FAM193A, FAM222B, FAM228B, FAM3A, FAR1, FASTK, FBXL20, FBXO11, FBXO3, FBXO30, FBXO44, FBXO48, FBXO6, FBXO9, FBXW2, FCHSD2, FDXR, FEM1C, FER, FEZ2, FFAR2, FGD4,
FGD5, FGF7, FILIP1L, FITM1, FIZ1, FKBP1A, FKBP1B, FKBP1C, FKBP3, FKBP5, FLRT2, FMC1, FMC1-LUC7L2, FMNL3, FMR1, FN3KRP, FNDC3B, FNIP2, FOCAD, FOLR2, FOLR3, FOXJ2, FOXK2, FOXN3, FOXO3,
FOXP1, FPGS, FRMD4A, FRRS1, FRS2, FRY, FRYL, FTO, FUBP1, FURIN, FUZ, FXYD5, FYCO1, G2E3, G6PD, GAB1, GAB2, GAB4, GABPB1, GABPB2, GALE, GALNT15, GALNT7, GALT, GANAB,
GAPVD1, GAR1, GATAD2A, GATAD2B, GBGT1, GBP4, GBP7, GCC2, GCHFR, GEMIN2, GET3, GFOD1, GFPT1, GGNBP2, GGT1, GGT2P, GGT3P, GGTLC1, GGTLC2, GGTLC3, GIGYF2, GIPC1, GIT2, GLG1, GLTPD2,
GLYCTK, GMDS, GNAQ, GNB1, GNB1L, GNE, GNG11, GNL3L, GOLGA1, GOLGA2, GOLGA3, GOLGA4, GOLGB1, GOLPH3L, GON4L, GORASP1, GPAA1, GPATCH4, GPATCH8, GPR21, GPRIN3, GRAMD4, GRIN2D, GRINA, GSK3B,
GSPT1, GSTCD, GSTP1, GSTZ1, GTF2A1, GTF3C4, GUF1, GUK1, GXYLT1, GYPA, GYPB, GYPE, H2AC25, H2AJ, H2BC26, H3-3A, H3-5, H6PD, HACD2, HCFC1, HDAC1, HDAC11, HEATR1, HEATR5B, HEATR6,
HEBP1, HECTD1, HECTD4, HELZ, HERC1, HERC2, HERC3, HES6, HGSNAT, HIC2, HIF1AN, HIPK1, HIPK2, HIRA, HIVEP1, HK2, HM13, HMBOX1, HMGCR, HMGN5, HMGXB3, HMGXB4, HMOX1, HNRNPA0, HNRNPA1,
HNRNPA1L2, HNRNPA1L3, HNRNPA2B1, HNRNPA3, HNRNPD, HNRNPH3, HNRNPM, HNRNPU, HNRNPUL1, HNRNPUL2, HOOK3, HORMAD2, HP1BP3, HPS4, HSPBAP1, HSPH1, HTT, HUWE1, ICE1, ICE2, IDNK, IDS, IFNAR1, IFNAR2, IFT20,
IFT43, IGF2R, IGIP, IKZF2, IKZF5, IL17C, IL17D, IL17RA, IL27, ILF3, IMPA2, ING1, INO80, INO80C, INO80D, INO80E, INSIG2, INSR, INTS11, INTS7, INVS, IPO11, IPO13, IPO8, IPO9,
IQGAP1, IQSEC1, IRAK3, IRAK4, IREB2, IRS2, ITGB3BP, ITPK1, ITPKC, ITPR2, ITPRIPL2, JARID2, JAZF1, JHY, JMJD1C, JMJD4, JMY, JPH4, KALRN, KAT6A, KAT6B, KAT7, KATNB1, KAZN, KBTBD2,
KCNA3, KCNC3, KCNG1, KCTD11, KCTD9, KDM3A, KDM3B, KDM4C, KDM6B, KDSR, KHSRP, KIAA0232, KIAA0586, KIF13A, KIF13B, KIF16B, KIF1B, KIF5B, KIZ, KLC4, KLF6, KLF7, KLHDC8B, KLHL20, KMT2A,
KMT2B, KMT2C, KMT2D, KMT2E, KMT5B, KPNA1, KPNA3, KRABD5, KRAS, KRI1, KRIT1, L2HGDH, LANCL1, LARP1, LARP4, LARP4B, LATS1, LATS2, LCOR, LCT, LFNG, LGALS1, LIG3, LMLN, LMO4,
LNPEP, LONP2, LPCAT3, LPO, LPP, LRCH1, LRCH3, LRMDA, LRP1, LRP10, LRRFIP1, LRRFIP2, LRRK1, LUZP1, LYSMD3, LYST, LZTFL1, MACF1, MADD, MAGED2, MAGEH1, MAL, MAML1, MAML2, MAML3,
MANBAL, MAP1LC3A, MAP1LC3B, MAP1LC3B2, MAP2K3, MAP3K2, MAP3K4, MAP4, MAP4K4, MAPK1IP1L, MAPRE2, MARF1, MARK3, MAST2, MAST3, MBD6, MBLAC1, MBNL3, MBTD1, MBTPS2, MCAT, MCCC2, MCM3AP, MCOLN1, MCPH1,
MCU, MDN1, MED1, MED13, MED13L, MED14, MEF2D, MEGF8, MEGF9, MELTF, MEP1B, METTL13, MGA, MGAT5, MGRN1, MIA2, MICOS10, MIDEAS, MIDN, MIEF2, MIGA1, MIIP, MKLN1, MLLT1, MLLT10,
MMP2, MN1, MNT, MOB1B, MOB3A, MOB3B, MON2, MORC2, MPHOSPH8, MPHOSPH9, MPV17, MRE11, MRPS31, MRTFB, MS4A14, MSL2, MT-ATP6, MT-ATP8, MT-CO1, MT-CO2, MT-CO3, MT-CYB, MT-ND1, MT-ND2, MT-ND3,
MT-ND4, MT-ND4L, MT-ND5, MTCH1, MTCL2, MTF1, MTMR3, MTMR9, MTX3, MX1, MX2, MYCBP2, MYH9, MYLIP, MYMX, MYO1E, MYO6, MYO9A, MYO9B, MYOF, MYOM1, MYSM1, N4BP1, NAA25, NAA35,
NAA60, NAF1, NAGLU, NAGS, NAP1L4, NAPRT, NATD1, NBAS, NCAPD3, NCKIPSD, NCOA1, NCOA3, NCOA6, NCOA7, NCOR1, NCOR2, NDFIP2, NDST1, NDUFV3, NEFH, NEK6, NEK9, NEMF, NF1, NFAT5,
NFATC1, NFATC3, NFIC, NFRKB, NFX1, NFXL1, NFYA, NGLY1, NHLRC2, NID1, NIN, NIPA1, NIPBL, NKTR, NLRX1, NNAT, NOAZFP, NOL9, NOM1, NOMO1, NOMO2, NOMO3, NOSIP, NPBWR1, NPEPPS,
NPRL2, NPRL3, NR1H3, NRDC, NRDE2, NSD1, NSD2, NSDHL, NSMCE4A, NSRP1, NT5C, NUBP2, NUCLEOLIN, NUDT10, NUDT11, NUDT3, NUFIP2, NUMB, NUP153, NUP160, NUP188, NUP205, NUP210, NUP214, NUTM2A,
NUTM2B, NUTM2D, NUTM2E, NUTM2F, NUTM2G, OCEL1, OR2A4, OR2A7, OR6N2, OSBP, OSBPL10, OTUD4, OXLD1, OXSR1, PABIR2, PABPC1, PABPC3, PAG1, PAK2, PALS1, PANK3, PANX1, PAPOLA, PARP1, PARP10,
PARP2, PARP4, PATL1, PAXIP1, PBDC1, PBRM1, PCBP1, PCBP2, PCDHGA8, PCDHGB4, PCF11, PCID2, PCIF1, PCM1, PCMTD2, PCNT, PCYT1A, PDCD4, PDE4A, PDE4DIP, PDE6G, PDE6H, PDIA5, PDK3, PDLIM5,
PDPK1, PDPK2P, PDS5A, PDS5B, PDXK, PDZD11, PDZD8, PDZK1, PDZK1P1, PEA15, PEAK1, PEDS1, PEDS1-UBE2V1, PELI2, PER2, PER3, PEX16, PEX26, PEX6, PFKFB1, PGAP6, PGRMC2, PHACTR4, PHAF1, PHC3,
PHF13, PHF14, PHF3, PHIP, PHKA2, PHKB, PHKG2, PI15, PIAS2, PIGM, PIK3C2A, PIK3C2B, PIK3CA, PIK3CB, PIK3R1, PIKFYVE, PIM3, PIP5K1C, PITPNA, PITPNB, PITRM1, PKD1L1, PLA1A, PLAGL2, PLCD1,
PLCG2, PLD1, PLEKHA3, PLEKHA8, PLEKHA8P1, PLEKHJ1, PLOD3, PLXDC2, PLXND1, PMM1, PNN, PNPLA3, POGZ, POLR1A, POLR2A, POLR2H, POLR3A, POM121, POM121B, POM121C, PORCN, POU2F1, PPA1, PPARA, PPIP5K1,
PPM1D, PPM1L, PPP1R21, PPP1R26, PPP1R35, PPP2R2A, PPP2R5B, PPP2R5D, PPP2R5E, PPP3CA, PPP3CB, PPP3R1, PPP4R3A, PPP6R1, PPRC1, PPTC7, PRAG1, PRCC, PRDM10, PRDM2, PRDX5, PRKACA, PRKAG2, PRKCA, PRKCD,
PRKCE, PRKDC, PRMT5, PROSER1, PRP4K, PRPF38A, PRPF38B, PRPF8, PRR12, PRR14L, PRR3, PRRC2A, PRRC2B, PRRC2C, PRRT4, PRSS35, PSKH1, PSMA5, PSMD12, PSME2, PSME4, PTCD1, PTCD3, PTGES2, PTGFRN,
PTMS, PTPA, PTPN11, PTPN12, PTPN18, PTPN23, PTPRM, PUM1, PUM2, PURA, PURB, PUSL1, PWWP2B, PYCR3, PYGO2, QDPR, QSER1, R3HDM1, R3HDM2, RAB13, RAB14, RAB22A, RAB24, RAB27A, RAB43,
RAB5B, RAB7A, RAD50, RAD54L2, RALA, RALGAPB, RANBP3, RANBP9, RAP1A, RAPGEF1, RAPGEF2, RAPH1, RARA, RASA1, RASAL2, RASGRP2, RASGRP4, RASSF7, RB1, RBAK, RBBP6, RBM12B, RBM17, RBM19, RBM25,
RBM26, RBM28, RBM33, RBM41, RBM43, RBM47, RBM7, RBMS2, RBSN, RC3H1, RC3H2, RCOR1, RCOR3, REEP6, REL, REST, REV3L, RFFL, RFX7, RHBDD3, RHEBL1, RHOC, RHOG, RHOQ, RIF1,
RILPL1, RIPOR1, RIT1, RITA1, RMI1, RNASE4, RNF111, RNF115, RNF126, RNF168, RNF213, RNF214, RNF215, RNF216, RNF217, RNF26, RNF31, RNF34, RNF38, RNPEPL1, RNPS1, ROCK1, ROCK2, ROM1, RPA1,
RPAP2, RPIA, RPL28, RPRD2, RPS6KA3, RPS6KB2, RPTOR, RRAGC, RRBP1, RREB1, RRS1, RSBN1, RSF1, RSRC2, RTF1, RTL8A, RTL8B, RTL8C, RUNDC3A, RUNX1, RUVBL2, RYBP, S100A11, S1PR4, SACS,
SAFB, SAFB2, SAP130, SART1, SAT1, SATB2, SBF2, SBNO1, SCAF11, SCAF4, SCAMP2, SCAND1, SCLT1, SCN8A, SCO2, SCYL1, SDHC, SEC23IP, SEC24A, SEC24B, SEC31A, SEC63, SELENOI, SELENOW, SEM1,
SENP2, SERAC1, SERF1A, SERF1B, SERPINA9, SERPINC1, SERTAD2, SETD1A, SETD1B, SETD2, SETD5, SETX, SF3A1, SF3B4, SFMBT1, SFMBT2, SFT2D2, SGPL1, SH3BP5, SH3PXD2A, SHC1, SHOC2, SHROOM4, SIDT2, SIGLEC10,
SIGLEC11, SIGLEC16, SIK1, SIMC1, SIN3A, SINHCAF, SIRPA, SIRT1, SKAP2, SKI, SKIL, SLAIN2, SLC10A7, SLC12A6, SLC16A1, SLC16A6, SLC25A20, SLC25A28, SLC25A30, SLC25A36, SLC25A44, SLC26A2, SLC26A4, SLC28A3, SLC2A6,
SLC2A8, SLC35B3, SLC36A4, SLC6A6, SLC9A1, SLC9B1, SLF2, SLMAP, SLTM, SMARCA2, SMARCA4, SMARCAL1, SMARCC1, SMARCC2, SMARCD1, SMC1A, SMC1B, SMC4, SMC5, SMCHD1, SMCR8, SMDT1, SMG1, SMG7, SMIM10L1,
SMIM29, SMNDC1, SMURF1, SNPH, SNRNP200, SNTB1, SNX1, SNX27, SNX29, SNX29P2, SOCS5, SON, SORBS3, SORT1, SOS1, SOS2, SP1, SPAG9, SPATA2, SPCS2, SPEN, SPG11, SPINT1, SPPL3, SPRED2,
SPSB2, SPSB3, SPTAN1, SPTLC2, SREK1, SREK1IP1, SRM, SRP68, SRPRA, SRPX, SRR, SRRM1, SRRM2, SRRM3, SS18L1, SSC4D, SSH1, SSMEM1, STARD13, STAU1, STN1, STOML1, STRN, STRN4, STX16,
STX7, STXBP3, STXBP4, STXBP5, SUB1, SUFU, SUGT1, SUPT5H, SUPT6H, SUPT7L, SUZ12, SV2B, SVIL, SWAP70, SYMPK, SYNCRIP, SYNJ1, SYNRG, SYT11, TAB3, TACC1, TACC3, TACR1, TAF1, TAF15,
TAF1L, TAF3, TAF4, TANC2, TAOK1, TAOK2, TARBP2, TARDBP, TASOR2, TBC1D15, TBC1D20, TBCK, TBL1X, TBL1Y, TCAF1, TCF12, TCF3, TCF7L2, TCOF1, TCP11L1, TDP1, TDRKH, TEK, TERF2, TET2,
TET3, TEX261, TFAP4, TFCP2, TGFB1, TGFBRAP1, TGOLN2, THADA, THOC2, TIAL1, TIAM1, TIFA, TIMP2, TINCR, TIRAP, TLE5, TLK1, TLR5, TM9SF4, TMCC1, TMED8, TMEM106C, TMEM131, TMEM150B, TMEM161A,
TMEM168, TMEM169, TMEM170B, TMEM214, TMEM237, TMEM263, TMEM268, TMEM39B, TMEM42, TMEM43, TMEM50B, TMIGD3, TMOD2, TMPPE, TNKS, TNKS2, TNRC18, TNRC6A, TNRC6B, TNRC6C, TNS1, TOB2, TOMM20L, TOP1, TOP2B,
TP53BP1, TP53BP2, TPD52L1, TPGS1, TPGS2, TPP1, TPR, TPRG1L, TRA2A, TRA2B, TRAF6, TRAM2, TRAP1, TRAPPC1, TRAPPC10, TRAPPC9, TRDMT1, TRIM14, TRIM15, TRIM24, TRIM33, TRIM55, TRIOBP, TRIP11, TRIP12,
TRIP4, TRMT10A, TRMT13, TRPV5, TRRAP, TSC22D2, TSHZ1, TSLIG3A, TSLIG3B, TTBK2, TTC17, TTC28, TTC3, TTC39B, TTC5, TTC7B, TTF2, TTLL12, TTPAL, TUBGCP2, TUBGCP3, TUBGCP4, TUBGCP5, TUFT1, TULP4,
TUT1, TUT4, TUT7, TWNK, TXNDC2, TYMP, U2SURP, UACA, UBA7, UBALD1, UBAP2, UBAP2L, UBE2B, UBE2H, UBE2K, UBE3B, UBE4B, UBN2, UBQLN2, UBR2, UBR3, UBR4, UBR5, UBTD2, UBXN7,
UCHL5, UGDH, UGGT1, ULK2, UNC13B, UPF2, UPF3B, UQCC6, URM1, USE1, USF3, USP10, USP13, USP14, USP15, USP24, USP27X, USP31, USP32, USP34, USP4, USP40, USP42, USP47, USP48,
USP6, USP6NL, USP7, USP9X, UTP20, UTP3, UTP4, UTRN, VAMP2, VAPB, VARS1, VASH1, VAV2, VCL, VDR, VKORC1L1, VPS13A, VPS13B, VPS13C, VPS13D, VPS26A, VPS37C, VPS39, VTI1A, WAS,
WASF2, WBP11, WDFY3, WDR26, WDR4, WDR45, WDR45B, WDR5B, WDR7, WDR91, WFIKKN1, WFS1, WIPF1, WIPF2, WNK1, WRN, WWP1, WWP2, XAB2, XPNPEP1, XPNPEP3, XPO1, XPO4, XPO7, XRCC3,
XRN1, XRRA1, YBX3, YIPF7, YLPM1, YY1AP1, YY2, ZBED3, ZBED4, ZBP1, ZBTB10, ZBTB34, ZBTB37, ZBTB38, ZBTB4, ZBTB42, ZBTB43, ZBTB7A, ZC3H10, ZC3H11A, ZC3H11B, ZC3H13, ZC3H18, ZC3H6, ZC3H7A,
ZC3HAV1, ZCCHC14, ZCCHC2, ZCWPW1, ZDHHC14, ZDHHC21, ZDHHC5, ZEB2, ZER1, ZFAND2A, ZFAND3, ZFC3H1, ZFHX2, ZFHX3, ZFP14, ZFP28, ZFP64, ZFTA, ZFTRAF1, ZFYVE1, ZFYVE26, ZHX2, ZKSCAN1, ZKSCAN2, ZKSCAN7,
ZKSCAN8, ZMAT3, ZMIZ1, ZMYM2, ZMYND8, ZNF106, ZNF117, ZNF160, ZNF202, ZNF213, ZNF217, ZNF236, ZNF25, ZNF292, ZNF318, ZNF326, ZNF341, ZNF347, ZNF354C, ZNF358, ZNF362, ZNF385A, ZNF397, ZNF398, ZNF407,
ZNF408, ZNF428, ZNF445, ZNF473, ZNF490, ZNF585A, ZNF585B, ZNF592, ZNF595, ZNF609, ZNF623, ZNF638, ZNF646, ZNF654, ZNF664, ZNF665, ZNF667, ZNF7, ZNF706, ZNF708, ZNF716, ZNF718, ZNF726, ZNF728, ZNF732,
ZNF740, ZNF770, ZNF771, ZNF777, ZNF800, ZNF804A, ZNF821, ZNF852, ZNF879, ZNF880, ZNF90, ZNFX1, ZNHIT2, ZNHIT6, ZSCAN22, ZYG11A, ZZEF1
